Organism: Homo sapiens
Source: PathWhiz, Enrichment Map gene sets

Genes (47):
PRPS1L1 SLC29A2 PDE10A TPMT PFAS PDE4D RAC1 AK1 GUK1 ADA ENTPD8 ADCY2 ITPA GUCY1B1 XDH NME6 GMPS ENTPD5 GMPR ABCC4 SLC28A2 PAICS RRM2 PNP RRM1
HPRT1 ADSL PPAT NUDT2 ADK ABCC5 AOX1 AMPD1 IMPDH1 GDA NT5C2 SLC29A1 ADSS2 DGUOK GART SLC28A3 NUDT5 ATIC TXN ATAD1 GUCY1A2 APRT

Pathway: Thioguanine Action Pathway
Identifier: PW000429
